Organism: Drosophila melanogaster
Source: FlyBase phenotype annotations (phenotypic class, or the anatomical structure affected)

Genes whose perturbation gives this phenotype (1):
- exd (extradenticle): exd<1> PMID:11180834

Phenotype: subesophageal embryonic fiber tract founder cluster
Embryonic fiber tract founder cluster located in the subesophageal ganglion.
Identifier: FBbt:00001618
Parent terms: is a embryonic fiber tract founder cluster; part of embryonic gnathal neuromere
